Organism: Danio rerio
Source: Alliance of Genome Resources disease annotations
Evidence codes: IEA electronic annotation

Associated genes (1):
- mybpc3 (myosin binding protein C3): implicated via orthology, IEA based on MYBPC3 (Hsa), Mybpc3 (Mmu)

Disease: hypertrophic cardiomyopathy 4
A familial hypertrophic cardiomyopathy that has material basis in heterozygous, homozygous, or compound heterozygous mutation in the gene encoding cardiac myosin-binding protein C (MYBPC3) on chromosome 11p11.
Identifier: DOID:0110310
Synonyms: CMH4; familial hypertrophic cardiomyopathy 4
Parent terms: is a familial hypertrophic cardiomyopathy
